Organism: Homo sapiens
Source: Harmonizome dataset GlyGen Glycosylated Proteins
Set type: glycan
Association: protein-ligand (chemical) associations curated from protein association studies
Measurement: association by literature curation

Genes (8):
- LAMA2 (laminin subunit alpha 2)
- APOD (apolipoprotein D)
- ADGRF5 (adhesion G protein-coupled receptor F5)
- CDH5 (cadherin 5)
- LRP1 (LDL receptor related protein 1)
- SVEP1 (sushi, von Willebrand factor type A, EGF and pentraxin domain containing 1)
- F5 (coagulation factor V)
- LAMA4 (laminin subunit alpha 4)

Gene set: G31433PN
Link: https://glygen.org/glycan/G31433PN
